# myelination (GO:0042552)

Organism: Rattus norvegicus
Source: miEAA, GO Annotations indirect mature

microRNAs (12):
- rno-miR-9a-5p
- rno-miR-21-3p
- rno-miR-26a-5p
- rno-miR-26b-5p
- rno-miR-351-5p
- rno-miR-144-3p
- rno-miR-21-5p
- rno-miR-212-3p
- rno-miR-210-5p
- rno-miR-132-3p
- rno-miR-29a-3p
- rno-miR-216a-5p
